Gene set: Other Emphysema
Species: Homo sapiens
Database: Harmonizome dataset DisGeNET Gene-Phenotype Associations
Link: https://www.disgenet.org/browser/0/1/0/C0029607
Set type: phenotype
Association: gene-phenotype associations curated from genetic association studies
Measurement: genetic association by data aggregation from genome-wide association and other genetic association studies

Genes (20):
- BLOC1S6 (biogenesis of lysosomal organelles complex 1 subunit 6)
- EDNRA (endothelin receptor type A)
- ELANE (elastase, neutrophil expressed)
- FBN1 (fibrillin 1)
- FGA (fibrinogen alpha chain)
- FUT8 (fucosyltransferase 8)
- GCLC (glutamate-cysteine ligase catalytic subunit)
- HDAC2 (histone deacetylase 2)
- IL18 (interleukin 18)
- ITGB6 (integrin subunit beta 6)
- JUN (Jun proto-oncogene, AP-1 transcription factor subunit)
- KL (klotho)
- MMP2 (matrix metallopeptidase 2)
- MMP9 (matrix metallopeptidase 9)
- MUS81 (MUS81 structure-specific endonuclease subunit)
- NFKBIA (NFKB inhibitor alpha)
- NOS2 (nitric oxide synthase 2)
- PTGS2 (prostaglandin-endoperoxide synthase 2)
- SMO (smoothened, frizzled class receptor)
- TLR4 (toll like receptor 4)
